protein kinase B binding
Macaca mulatta, Gene Ontology annotations

Binding to protein kinase B, an intracellular kinase that is important in regulating glucose metabolism.

Identifier: GO:0043422
Synonyms: Akt binding; PKB binding
Parent terms: is a protein kinase binding
Aspect: molecular function
Evidence codes: IBA biological aspect of ancestor; IEA electronic annotation

Genes annotated directly (1):
- BCL10 (BCL10 immune signaling adaptor): enables, IBA; IEA

Genes annotated directly: enables, IEA (6):
TRAF6, RARA, CCDC88A, PINK1, APPL1, ARRB2
